Organism: Gallus gallus
Source: Gene Ontology annotations
Aspect: biological process
Evidence codes: IBA biological aspect of ancestor; IDA direct assay

Genes annotated directly (2):
- A0A8V0Y3Y6: involved in, IBA
- CA2 (carbonic anhydrase 2): involved in, IDA (occurs in erythrocyte; happens during embryo development) PMID:20472102

GO term: cellular response to carbon dioxide
Any process that results in a change in state or activity of a cell (in terms of movement, secretion, enzyme production, gene expression, etc.) as a result of a carbon dioxide (CO2) stimulus.
Identifier: GO:0071244
Parent terms: is a response to carbon dioxide; is a cellular response to oxygen-containing compound
